# Kidney Function - Collecting Duct

Organism: Homo sapiens
Source: PathWhiz, Enrichment Map gene sets

Genes (20):
- AQP2 (aquaporin 2)
- AQP3 (aquaporin 3 (Gill blood group))
- ATP1A1 (ATPase Na+/K+ transporting subunit alpha 1)
- ATP1A2 (ATPase Na+/K+ transporting subunit alpha 2)
- ATP1A3 (ATPase Na+/K+ transporting subunit alpha 3)
- ATP1A4 (ATPase Na+/K+ transporting subunit alpha 4)
- ATP1B1 (ATPase Na+/K+ transporting subunit beta 1)
- ATP1B2 (ATPase Na+/K+ transporting subunit beta 2)
- ATP1B3 (ATPase Na+/K+ transporting subunit beta 3)
- ATP1B4 (ATPase Na+/K+ transporting family member beta 4)
- ATP6V1B1 (ATPase H+ transporting V1 subunit B1)
- CA1 (carbonic anhydrase 1)
- FXYD2 (FXYD domain containing ion transport regulator 2)
- REN (renin)
- SCNN1A (sodium channel epithelial 1 subunit alpha)
- SCNN1B (sodium channel epithelial 1 subunit beta)
- SCNN1D (sodium channel epithelial 1 subunit delta)
- SCNN1G (sodium channel epithelial 1 subunit gamma)
- SLC14A2 (solute carrier family 14 member 2)
- SLC4A1 (solute carrier family 4 member 1 (Diego blood group))

Identifier: PW122278
